Organism: Xenopus tropicalis
Source: Alliance of Genome Resources disease annotations
Evidence codes: IEA electronic annotation

Associated genes (1):
- lrmda (leucine rich melanocyte differentiation associated): implicated via orthology, IEA based on LRMDA (Hsa)

Disease: oculocutaneous albinism type VII
An oculocutaneous albinism that has material basis in an autosomal recessive mutation of C10orf11 on chromosome 10q22.2-q22.3.
Identifier: DOID:0070100
Synonyms: OCA7; oculocutaneous albinism type 7
Parent terms: is a Nonsyndromic Oculocutaneous Albinism
